Relations of Homo sapiens C15orf32 in MSigDB transcription factor motif sets, through Pathway Commons

C15orf32 has its expression controlled by NKX2-1.